Organism: Homo sapiens
Source: Harmonizome dataset Klijn et al., Nat. Biotechnol., 2015 Cell Line Gene Expression Profiles
Set type: cell line
Association: gene-cell line associations by differential expression of gene across cell lines
Measurement: gene expression by RNA-seq

High expression (741):
LOC100130172, NAGK, MDGA1, SLC26A6, KATNAL1, ARPC5, KIF18B, MIR4321, GOPC, LTBP3, MIR4442, PABIR3, IQSEC2, SSC5D, NBPF1, LOC730183, SNORC, LRRC17, PHLDB1, LOC100652925, UBE2S, SPC24, GNG13, FTX, SEC14L2,
RUSC2, SPOCD1, INE1, KANK2, JOSD2, NBPF15, QRICH2, ABHD17A, SH3BP5L, GMPPB, VIPR1, GNA11, HCN2, SAP30L-AS1, IFFO2, CKAP2L, COL5A1, MIR4745, CCDC93, ATG9A, SPRED3, POLR1G, BMP1, ANKRD52, ENG,
DZIP1L, MIR3652, RHBDL1, LUZP1, HJURP, SCAF1, FZR1, PPP1R9B, MED19, INCENP, DNAJB2, PTRH1, LOC100287944, DAPK3, ANKRD11, ZSWIM9, TSLIG3A, DVL1, KLF7, AP2M1, DDA1, RASD2, PDCL3, AJM1, ZSCAN20,
RAB11B-AS1, NPR2, DMWD, AMIGO3, RGS3, GEM, NBPF8, SPDL1, GLIPR1, TNRC6A, CLDND1, TMPO-AS1, SPRYD7, B4GALNT1, MAP3K4, TMEM158, PRSS53, GPAM, GPC1, AMH, TLN1, CNEP1R1, MIR637, BACE1-AS, CCNF,
SPEG, MIR632, MAP7D1, CDIPT, ACTN4, COPS8, DOHH, TCF19, FAM219A, FBXL13, MIR3655, MUS81, CENPT, HCFC2, SMTN, TELO2, SLC23A3, SEMA4F, MAST2, TPM4, DCBLD1, TGFB1, SNED1, FLYWCH1, CUL4B,
SLC26A10P, RNF123, SRF, LBH, XYLT2, A1BG-AS1, ZNF526, PHTF1, SPC25, ADAM19, ERCC2, LOC646471, KLHL20, SLC13A4, ZDHHC1, ULK1, SANBR, SHCBP1, NAA20, IQGAP3, TMPRSS9, RASSF1, GNRH2, ANKRD36, CCN2,
MIR1181, SDSL, GHRLOS, LOC145694, DLX1, ACTA2, CLIC4, C2CD2, ADCY3, COL5A3, PABIR2, BOLA2, SLC12A4, IGFBP6, BRIP1, ITGA3, LOC150776, GARIN5A, HEMK1, MBNL1-AS1, STIMATE, PTGFRN, SPHK1, CROCCP3, STIMATE-MUSTN1,
ZFP91-CNTF, CCDC15, VASP, ZBED1, NBPF12, DIXDC1, LINC01465, TNFSF4, PRPF31, LOC100506922, ZFPL1, RARB, LOC100287049, TGFB1I1, RAD51D, E2F7, CCDC124, TEX28, TNFRSF12A, FAM13B, SEC22C, MYO9B, MIR1292, TBC1D10B, HYCC1,
LCAT, PKMYT1, PPP1R7, KLC3, CNN2, PLAUR, ARHGAP31, NUP210L, FN3KRP, SERPINE1, ZSWIM4, ZNRF2P1, LOC100128979, TAGLN, GADD45B, COL12A1, MATCAP2, ABLIM3, PPP1R12C, AATF, LINC00852, SHROOM1, LMF2, TAS1R3, MANBAL,
IFT54, MAFG, SLC4A3, SLC7A5P2, ASB16, DUBR, ACTR3, MIR658, MRC2, COL5A2, PXK, DLX2, APC, CALD1, CENPO, U2AF1, PLXDC1, RHOT2, SMC5, DCTN3, PCSK7, LIN37, SPATA33, GALNT10, SH3GL1,
DUSP18, COMMD1, CENPK, FBF1, CCDC142, LOC124685, LAMC1, DBF4B, POLH, PIGQ, MYH7B, PIN1, FRMD8, RACGAP1, ARL4D, TGFB2, MIR23AHG, C1R, BANP, UBA1, NPHP3-AS1, BACE1, ASB16-AS1, CNTROB, LOC100288123,
CRIM1, SNORD55, CHD9, TPM1, ARHGEF10, MIR3661, A1BG, TUBG1, SNORD37, FCHSD1, GPALPP1, LINC00342, ZNF281, PDLIM7, ERCC1, ITGA5, RSRP1, SELENON, WDR47, CYTH2, CENPB, CSAD, CEP78, LSM11, IKBKG,
MIR3916, INPP5E, LOC100506136, CACTIN, P3H1, SYNJ2, EPHA2, SYNPO, GOLGA6L5P, RAPSN, TRIM56, DIAPH3, SHOX2, FAM111A, LRRC45, STIL, SNX12, CD151, CAPN10, OTULINL, ARMCX3-AS1, CAMK2A, SNRPGP15, SCARA3, LAMB2,
UHRF1, CCDC157, CIDECP1, BTBD19, NDEL1, GSTM2, CAVIN1, SPACA6, ADAMTS6, COPZ2, VPS13A-AS1, LOC100131262, PLBD2, NRGN, FDX2, DNAAF10, MTCL2, CDK20, BEGAIN, SPRYD3, SNORD62B, NCKIPSD, DLG4, DGCR6L, GOSR2,
TPST1, TRAM2, ADGRF3, CCDC102B, INAFM1, USP35, MYADM, GHRL, IFT56, SCARNA17, NR2F1, NPFF, PSRC1, NBPF11, CSRNP2, ATP6V0E1, JUN, ARHGAP24, LRRFIP2, SMG1P1, ESPL1, YJEFN3, PCOLCE-AS1, THBS1, ARHGAP11A,
TRIR, LOC100288069, CACTIN-AS1, LOC100133039, MAFK, CKS1B, DUSP7, SELENOK, MAPK7, RIT1, KCTD10, SCNM1, SLC3A2, AP2A1, ALKBH6, SF3A2, LOC100286925, ADAMTS4, ZNF112, TNFAIP8L2-SCNM1, DHX34, HDGFL2, NEXN-AS1, NECTIN3, PIP5K1C,
NCS1, YIPF5, ECE1, GGN, PMS2P3, ZNF767P, TFE3, AP1M1, ASH1L-AS1, IRGQ, MIR2277, EXOG, CAPZB, ANAPC2, MIR4292, FBXO5, SYNC, STXBP5L, KBTBD3, GPATCH11, ZNF738, KIF3C, ITGAV, TMEM43, TYK2,
CERCAM, LOC100128653, PEA15, SNRNP70, CCDC9, TGOLN2, ANKRD36C, TAOK2, STPG1, KIAA1614, PIAS4, ZNF333, TSPAN17, PTS, TMEM237, BMERB1, DLG1-AS1, DYNC2H1, MEGF8, GPSM1, BCYRN1, RTN4, SNTB2, LOC652276, KCTD17,
LAG3, CCDC80, RRM2, LRRC74BNL, LOXL3, RALB, PCOLCE, MYL6, CLCF1, KCTD9, LENG8, CIP2A, MYDGF, KDM5C, DNAJC17, VKORC1L1, C20orf204, SNORA71C, HRH1, NUMBL, SLC9A7, FSTL1, ZBTB20, NFIC, BRPF1,
YKT6, RABL3, SGO1, SPTBN5, VAMP3, UGGT2, MEGF6, LRRC59, RPS6KA4, SEPTIN8, ARL13B, CENPL, NIBAN2, MAN2B1, DMTN, NDUFB2-AS1, ATP2B4, ILK, CPED1, TRADD, CLIP2, MVB12B, FKBP1A-SDCBP2, CENPI, XRCC1,
CHPF, TPM3, LMNB2, ZNF574, PDGFA, CEP131, HEG1, MSANTD2, ALDH1A3, TMEM109, SPAG8, ARPC4-TTLL3, PIN4, KRABD4, RBM5-AS1, NDOR1, RAB23, ARHGAP33, APC2, SMAD7, TMEM106A, H2AX, CHM, CAP1, CROCCP2,
STK17A, NSUN3, F2R, LOXL2, DNAJC25-GNG10, MEX3D, NUCB1, MAP1A, SNAPC3, ANKRD36B, LILRB3, RPL26L1, LOC100130950, CAPN5, IER5L, PSMC3IP, SEPTIN7P2, LNPK, BBS5, GPX8, LOC100507156, ARL6IP6, SZT2, FLACC1, STX1A,
ILKAP, KCTD21-AS1, DUS3L, RPL23AP7, SH2B3, ETV3, VPS4A, PRSS23, ACVR1, SCG5, GMPPA, DBNL, FPGS, DRAP1, LOC100506870, ATOSB, FZD2, NREP, RAB43, FBN1, LOC100507131, TNS1, MGAT5B, PKD1, LINC00115,
TRIM35, DLGAP4, INIP, PLPPR2, HPCAL1, IL11, DCAF15, GNAI2, PTPRK, PITPNM1, TAF13, HSPA12B, RHBDF2, SLU7, NIPAL3, KIF4B, S100A3, COL11A2, NFIX, ABCB6, CHST12, MALINC1, CREB3, CHTF18, WDR4,
PTAR1, MTRF1L, TNS2, PCDHB10, NISCH, CNTLN, SGCB, NOL6, SFXN5, TUBB6, DNAJC25, RASA1, ABCA15P, DOK1, ITIH4, ETV1, SNAI1, EHD2, CENPW, LRP1, BORCS8, ST3GAL3, PRDM1, MIER2, AP5B1,
C1S, ELL2, DPF1, PPP2R5B, LOC100506459, ZNF703, CD101, PMM1, SMC5-DT, KIF5A, SLC37A2, SHC1, RIN2, ZC2HC1A, JRKL, INTS11, TMED4, TLE4, PNPLA6, ZC3H4, CPOX, DNAJB1, PPM1F, CKLF, PRKCSH,
NR1H2, MPP3, MYLK2, C1orf159, NAALAD2, PIF1, SAMD11, PFKFB4, GTSE1, NFATC2IP, IPO13, MYH9, POGLUT2, TRAPPC3, DMPK, ZNF684, MAP1S, PRR12, MICOS10, SLC34A3, BICD2, MLLT11, MAU2, PCYT1A, SLC36A4,
CTSW, ATAD3A, PKD2L2, CYB561D1, THOP1, CKLF-CMTM1, STAG3L3, ANKRD44, CSRP1, ZYX, SPOCK1, EXOSC3, CHST7, UROD, SAMD4B, GOLIM4, SACS, BICRA, PLXNB3, ZNF221, ZNF205-AS1, SLC9A3, P2RX6, TICAM2, STX16-NPEPL1,
KIFC3, PTPN14, TEKTIP1, HYI, SYDE1, SAMD14, LRP3, FAM43A, SPARC, ZNF841, KRR1, COL1A1, SEMA7A, LRRC8A, MROH8, CCDC9B, PSMD2, MIR423, PHLDA3, TEPSIN, TBC1D8B, COL4A2, KCTD13, PTENP1, ABHD5,
DOCK10, VMP1, DLEU2, HECTD3, KLC2, DPYSL3, FCRLB, BAD, COX7A1, UBE2Q2P1, RBL1, CNPY4, MIR1306, RRAS, KIFC1, ZNF445

Low expression (828):
GIGYF2, ANP32CP, SLX4IP, GRSF1, SLC39A9, PPA2, TRUB1, MRPS16, CACUL1, ZNF511, ARG2, AASDH, YTHDF2, PRDX3, GGACT, SMNDC1, LINC00526, THAP9, UBR2, ZNF518A, COMMD9, SFXN4, TIAL1, LIAS, EIF3H,
TOMM20L, EEF2KMT, ZNF485, KLHDC2, DCAF11, PAPOLA, ZNF732, FOXN3-AS1, SDR39U1, GATB, LINC00847, CCDC71L, CHCHD1, RTRAF, AGAP6, SEC24B-AS1, RPS29, ANAPC16, PRMT5-AS1, NOA1, SUPV3L1, CPT2, RBP5, OCIAD1, TAS2R14,
LRRC75B, TEC, EAPP, MMS19, SCFD1, PDS5A, CDCP2, XPO5, RNF10, GLRX5, ONECUT2, CBX3P2, TRMT5, PATZ1, ULBP1, DNAAF2, KYAT3, LOC100129931, MRPL42, NFIA, SRP54, MORC2-AS1, RNF32-DT, RPS6KL1, ATP5MC3,
TM9SF3, MED28, RBM10, LOC100049716, PPP1R8, MED11, AKAP3, ISCA2, PPIF, MTMR1, SNW1, LYSET, POLL, C10orf95-AS1, CHURC1-FNTB, DNAJA3, PPA1, UFSP2, ECHDC2, COMMD3, NOX1, ZRANB1, TMEM33, TMEM238, LINC00667,
ALKBH1, HAUS4, DCLRE1A, EIF4B, AP1AR, ISCU, LINC01061, METTL25, RABGGTB, NANOS1, KARS1, FAF1, H2BC13, ZNF410, SKIC8, RPL23A, FAM24B-CUZD1, ASCC1, DNAH12, MIF4GD, FAM162A, PARG, NDUFB1, TNFRSF10A-DT, TXNDC12,
MACROD2, TBC1D14, GEMIN8P4, INTS6-AS1, DNAH14, ZBTB1, HNRNPF, TIMM23, CHRAC1, MGC15705, EIF4E, SPPL3, TSEN15, TRAP1, CAT, TMEM129, TIMM9, RBMXL1, AK7, PRORP, RPL27A, PDCD2, USP3, LOC399815, ALG1,
DBT, ZBTB25, ACRBP, HNRNPC, SCD, DANCR, TIGD1, EMILIN3, PEX5, DCAF13P3, NIPSNAP2, LRBA, COX15, CDKN2C, TNKS2, VTI1B, PCAT6, H2AC13, CSNK2B, HHEX, USP24, SLBP, GMPR2, RCCD1, PPP2R5C,
NDUFA9, MRPL45, RNF135, NDC1, GLYR1, CNIH1, BTF3L4, GSTZ1, PGAP3, GOT1, DPH5, ZNF876P, MIR630, LOC643770, CPSF2, GAPDH, FBXO34, MIR573, NUBPL, MXI1, RPL5, SMARCA5, C17orf75, AGL, APOBEC2,
HIF1AN, GPR19, ADIPOR2, PHB2, RFC1, ENOPH1, AP1G2, LCOR, PCIF1, ALDH8A1, DHRS13, RPS24, NOXRED1, CTBP1-DT, XPNPEP1, SLC50A1, SCARNA13, CAPN11, DARS1, IPMK, CWF19L1, NELFA, HSBP1L1, MGC16275, MPI,
RCHY1, UBN1, TFR2, METTL21A, SLC30A9, SASS6, COMMD8, OXA1L, MRPL52, MLST8, RDH11, TINF2, RPS12, ABCD3, ETFDH, IMP3, TNFRSF11A, TMED10, MRPL43, LTA4H, LAMTOR3, POLR3A, USP3-AS1, MCMBP, PSMG2,
PRUNE1, CNNM2, MRFAP1L1, OARD1, MTPAP, TYSND1, ABCG5, COPS4, SLIRP, EPS15, EIF2AK1, MIR4723, FHIT, BTNL9, CHCHD10, AHSA1, ATP5PO, SLC25A23, ADCK1, RPA2, MRPL23, NT5DC1, CISD1, LOC100507306, METTL17,
DPH6, SPG21, TOB1-AS1, MT-TV, MAPK1IP1L, FAM86EP, GLUD1, H3P6, PSEN1, EIF3E, CYRIB, LPCAT3, ZNF277, TUBGCP2, LEKR1, PPP2R5A, SLC25A3, MT-TF, AMY2B, FCGRT, BRMS1L, CFL1P1, USP54, ATP5F1C, SLC38A1,
ZNF664, EFNA3, AP5M1, DMAC2L, TRAPPC11, TLCD1, AP3M1, ECD, MMACHC, RAB28, NR2C1, C11orf16, TMEM216, MIR943, NGDN, SLC71A1, RPS6KA1, ATP5MJ, APEX1, FLVCR1-DT, BAG5, WDR11, DICER1-AS1, FAM53A, DHRS4L1,
SLC18A2, WBP11, LOC93622, ECHS1, SNORA2C, OMA1, ANXA7, MIR939, WNK1, PIGY, PIGV, LOC100505932, REM2, ZFAS1, EIF3L, CNOT6L, SREBF1, ANAPC7, RPGRIP1, BORCS7, ACOT13, YEATS4, MIR1291, SLC12A7, C22orf15,
TNFRSF10A, GTF2B, TYW3, PPP2R3C, DEPDC4, PLEKHH1, ZNF252P, LOC100506411, COX5A, SEC24B, EBAG9, PIK3IP1, PIK3C2B, ANP32A, MANBA, YPEL3, KHNYN, PSMA3, MDP1, RPS10P7, ZNF239, ADM2, LRRC42, RHOT1, MOAP1,
SMIM20, MICU1, MTF2, MIER1, HCG25, FNTB, PRDM12, LOC283693, FOS, NMB, CZIB, RNF139, NDUFC1, RMND5A, SLC29A2, DDX50, EXOC6, TAF8, PSMC6, DTD2, TAS2R68P, PAPLN, ZNF644, TTN, DKFZP586I1420,
ACVR2B-AS1, ARHGAP12, SNORA26, MIR3654, SNORA24, HIGD2A, ABCC11, MTHFD1, BCL7A, MLLT10, ZNF274, CYB5R2, PDZD7, TOX4, CIPC, LRSAM1, PKP4, LOC100506548, ARMH3, ITPK1, TOMM6, RPAP2, METTL5, PRPF39, DOC2A,
TCP10L, NOP14-AS1, LOC100293044, DDX47, ERG28, NANP, DUSP16, NOAZFP, PPM1A, PAIP2, APOC1, SNORD4B, LRRIQ3, GATM, PAICS, TMC8, MRPL51, THOC7, ATAD1, ANKRD17, RPS8, BABAM2, RBM23, PLEKHA7, RABGGTA,
GID8, POLR2B, CDC14A, MAP3K15, METTL23, MIR3658, CPSF4L, ATP6AP1L, GAS5-AS1, TXN2, VIPAS39, PTBP2, ACTR3C, CCNK, THTPA, THEM6, EYA3, ATP5ME, LRRC8B, LBX2-AS1, EIF3J-DT, ZBTB42, CCNB1IP1, KIAA0586, CDKN1B,
ALDH6A1, USP50, SHLD2, ARFIP2, CNFN, LNX1, OLMALINC, PANK1, CCDC73, PSTPIP2, NRBF2, RACK1, PDCD4-AS1, ARHGEF19, ZBTB14, NUP54, PRPF38A, ENO3, SIRT5, FGD3, COA7, GATC, RALGAPA1, LRPPRC, BDH1,
MTFP1, TPI1, NCOA4, CCDC87, TADA2B, METTL25B, ACTMAP, CHN2, KIN, MTUS1, IL23A, MSI2, LOC100287042, LRRC20, MAP2K5, SEPSECS, NUDT14, CDKN1C, ACY1, TIGD2, COX16, LRRC39, AMHR2, SGK3, AK4,
RPP25, ANKRD31, RPL22, C10orf95, PITPNA-AS1, FKBP4, TFAM, NLRC3, ANGEL1, CLPX, ATP6V1E2, TBL1XR1, LINC00324, BORCS5, ABHD14A-ACY1, DNAH3, WAC, TMED6, TMEM254, METAP1, KAT6B, ESPN, SNORD36C, NOLC1, UBE2D4,
CCDC6, NTAQ1, NUDT16L1, NSUN6, CCDC59, ATXN3, CAMKMT, WEE2-AS1, PAXIP1-AS2, SNX31, MIDEAS, VN1R1, SEC23IP, KCNIP4, RHOV, MELTF, MSH4, JMJD1C, SHMT1, GHITM, ZNF384, NRARP, CCNY, LINC02901, RUSC1-AS1,
POLB, PGM2, PPP2R2D, ECPAS, RPLP1, LRRC61, C6orf136, KLLN, FAM149B1, FBXO33, SLC33A2, FLJ21408, ABCD4, FAM204A, PTCD3, MMRN2, ALG6, FA2H, RAPGEF5, ATG4C, TMEM184C, GMDS, H3C10, GON7, TRMT44,
ABRAXAS2, TM2D1, ATE1, NEK8, HOOK1, CPEB3, GNAS, RPP30, HK2, NIPSNAP1, RTCA-AS1, IQANK1, KTN1-AS1, COPS7B, IVNS1ABP, NACA, BCCIP, NHLH1, ZZZ3, FBXO43, CTC1, AREL1, DNTTIP2, PTRHD1, NAA15,
MED18, TPT1, CABLES1, PAM16, DENND11, TYW2, C1orf174, MRPS18B, KIF9, ARL6IP5, NDUFB9, SRP72, G3BP2, DBP, DENND1C, EXOC5, NOC3L, UROS, SDHC, FBXW7, N4BP3, LOC648771, LOC642236, SYNJ2BP-COX16, POLE2,
CYB5R5, TMEM219, RSRC1, RPL19P12, MRPL1, MED6, KDM1B, HNF1A, MYOM1, INTS12, FGFBP3, ZBED5-AS1, SOWAHD, H1-0, RAB11FIP1, C14orf93, OSBPL9, HPD, MRS2, NRL, SETD3, CLNS1A, DLST, DNAJC5, RPL3,
METTL14, TTN-AS1, B3GALNT2, C9orf163, SRSF9, C12orf60, HSD17B7, BORCS7-ASMT, NACA4P, SNX6, RAB42, IDI2, WDR89, POLR1H, C14orf119, LOC100129361, HYLS1, TMEM200B, SACK1H, COQ6, COG2, GNPDA1, MRPL11, YIPF1, BTRC,
NHLRC2, LARP7, STX18, SECISBP2, GDPGP1, TMX1, KLHL3, CKB, GNRHR, SNU13, KIAA1958, SYTL1, SLC16A5, ZMYM2, PLAC8, QRSL1, TES, RIDA, ZNF488, RPLP0P2, FBXO4, CDC123, ZC3H14, NRDE2, PEX2,
RPL36AL, BZW2, GPHN, SNORD18C, COMMD3-BMI1, STN1, C11orf71, AIFM3, CCDC175, DHX15, MARK3, EPB41L4A, BTG1, PDCD6, CCNG1, WAPL, SBNO1, SLC11A2, SAMD10, LOC100289097, ANKEF1, EEF1G, MIA2, SETD2, SLC25A26,
GTPBP4, DENND2D, PABPC1, TTC39A, EPHA10, OCIAD2, CHDH, PSPH, ZSCAN12P1, ENSA, FBH1, C1RL-AS1, TBX10, AIMP1, NUDT5, TMCC3, NFXL1, ELL3, MARCHF5, LPIN3, LOC728730, FLJ37201, PATL2, ZNF114, TBC1D22B,
VPS52, PPAT, NSMCE4A, LOC100506746, SLC4A5, MRPL46, OCEL1, CNNM3-DT, TMEM141, PARD6B, TRA2A, MRPS7, NLRC4, ANKRD46, RPP38, PTPN6, IQCH-AS1, TDP1, IMPDH2, CHD8, GSTCD, HID1, CLCN3, CNPY3, ADCY4,
LYPLA1, FBXL22, ACOT1, ING4, IDH1-AS1, LINC01003, EIF2S1, RPL26, MAP3K8, COX18, NEMF, HELLS, PSMD11, SIN3A, BCL2L11, NECAP1, SBF2-AS1, HSDL2-AS1, SH2D4A, RNF208, GGA2, NDUFA10, SARS2, ZBED3-AS1, CNKSR1,
NAGPA, SLC39A4, TRIAP1

Set: G121
cell line derived from brain (Klijn et al., Nat. Biotechnol., 2015)
